Organism: Homo sapiens
Source: CellMarker 2.0
Tissue: Peripheral blood
Condition: normal

Marker genes (9):
- CD3: company (PMID )
- CD8A (CD8 subunit alpha): single-cell sequencing (PMID 29361178)
- CD8B (CD8 subunit beta): single-cell sequencing (PMID 29361178)
- FCGR3A (Fc gamma receptor IIIa): reported as CD16; company (PMID )
- Granzyme: company (PMID )
- NCAM1 (neural cell adhesion molecule 1): reported as CD56; company (PMID )
- NK1.1: company (PMID )
- PTPRC (protein tyrosine phosphatase receptor type C): reported as CD45; company (PMID )
- ZNF683 (zinc finger protein 683): single-cell sequencing (PMID 29361178)

Cell type: Natural killer T (NKT) cell, Peripheral blood
Cell Ontology: CL:0000623
Papers: dropClust: efficient clustering of ultra-large scRNA-seq data. Nucleic acids research 2018 (PMID 29361178)
